microRNA set: CACUUAC
Species: Mus musculus
Database: miEAA, miRBase Seed family mature

microRNAs (1):
mmu-miR-216b-3p
